Gene list: FRT1
Organism: Saccharomyces cerevisiae
Source: YeastEnrichr library PPI Hubs BioGRID 2018
Set type: interaction partners of the named gene

Genes (59):
- ADY3 (Ady3p)
- BLI1 (Bli1p)
- CCR4 (CCR4-NOT core exoribonuclease subunit CCR4)
- CDC3 (septin CDC3)
- CMP2 (calcineurin catalytic subunit A)
- CNA1 (calcineurin catalytic subunit A)
- DHH1 (DExD/H-box ATP-dependent RNA helicase DHH1)
- DYN1 (dynein heavy chain)
- END3 (End3p)
- ERP3 (Erp3p)
- FMP32 (Fmp32p)
- FRT1 (Frt1p)
- FRT2 (Frt2p)
- GIM3 (tubulin-binding prefolding complex subunit GIM3)
- GTA1 (Gta1p)
- HDA2 (Hda2p)
- HDA3 (Hda3p)
- HMS2 (Hms2p)
- ISW1 (chromatin-remodeling ATPase ISW1)
- KAR2 (Hsp70 family ATPase KAR2)
- KIN3 (serine/threonine protein kinase KIN3)
- LAM4 (Lam4p)
- MAD1 (coiled-coil domain-containing protein MAD1)
- MAY24 (May24p)
- MIC60 (Mic60p)
- MPT5 (Mpt5p)
- MRP8 (Mrp8p)
- NAB2 (mRNA-binding protein NAB2)
- NDC80 (kinetochore-associated Ndc80 complex subunit NDC80)
- NNF1 (MIND complex subunit NNF1)
- NNF2 (Nnf2p)
- NOT5 (CCR4-NOT core subunit NOT5)
- ORC1 (origin recognition complex subunit 1)
- RCF1 (respiratory supercomplex assembly factor RCF1)
- RPT5 (proteasome regulatory particle base subunit RPT5)
- SEC61 (translocon subunit SEC61)
- SEC62 (Sec63 complex subunit SEC62)
- SEC63 (protein-transporting protein SEC63)
- SEC66 (Sec63 complex subunit SEC66)
- SEC72 (Sec63 complex subunit SEC72)
- SMY1 (Smy1p)
- SPC105 (kinetochore-microtubule binding complex subunit SPC105)
- SPC24 (kinetochore-associated Ndc80 complex subunit SPC24)
- SPC25 (kinetochore-associated Ndc80 complex subunit SPC25)
- SPC42 (Spc42p)
- SRO9 (Sro9p)
- SSB2 (Hsp70 family ATPase SSB2)
- STB2 (Stb2p)
- STB6 (Stb6p)
- STV1 (H(+)-transporting V0 sector ATPase subunit a)
- TSC11 (TORC2 complex subunit TSC11)
- TSC13 (trans-2-enoyl-CoA reductase (NADPH) TSC13)
- UBP15 (ubiquitin-specific protease UBP15)
- VAM6 (Vam6p)
- VAM7 (Vam7p)
- YAF9 (YEATS domain-containing protein YAF9)
- YAP1 (DNA-binding transcription factor YAP1)
- YKT6 (palmitoyltransferase YKT6)
- YPL216W (uncharacterized protein)
